negative regulation of cell proliferation involved in contact inhibition
Rattus norvegicus, Gene Ontology annotations

Any process that stops, prevents or reduces the rate or extent of cell proliferation in response to cell density.

Identifier: GO:0060244
Parent terms: is a negative regulation of cell population proliferation; part of contact inhibition
Aspect: biological process
Evidence codes: IEA electronic annotation; ISO sequence orthology; ISS sequence or structural similarity

Genes annotated directly (4):
- Dach1 (dachshund family transcription factor 1): acts upstream of or within, ISO
- Fap (fibroblast activation protein, alpha): involved in, IEA; ISO
- Pak1 (p21 (RAC1) activated kinase 1): involved in, ISS; IEA; ISO
- Srpx (sushi-repeat-containing protein, X-linked): acts upstream of or within, ISO
